Organism: Homo sapiens
Source: Harmonizome dataset WikiPathways Pathways 2014
Set type: pathway

Genes (19):
CYP1A1 CYP1A2 CYP1B1 CYP2C19 CYP2C8 CYP2C9 CYP2D6 CYP2E1 CYP3A4 CYP3A5 FMO1 FMO3 SULT1A1 SULT1E1 SULT2A1 UGT1A10 UGT1A4 UGT1A8 UGT2B7

Gene list: Tamoxifen metabolism(Homo sapiens)
Link: http://www.wikipathways.org/instance/WP691_r79986
